Organism: Homo sapiens
Source: Enrichr library GeDiPNet 2023
Set type: genes associated with a disease
Resource: http://gedipnet.bicnirrh.res.in/

Genes (9):
DCHS1, DCX, EML1, FAT4, KIF2A, LAMB1, MNT, PAFAH1B1, TUBG1

Gene list: Subcortical Band Heterotopia
